Elevated Adenosine Triphosphate of Erythrocytes
Homo sapiens, Rat Genome Database disease ontology annotations

Autosomal dominant phenotype characterized by increase of red blood cell ATP.

Identifier: DOID:9002812
Synonyms: adenosine triphosphate, elevated, of erythrocytes; PKHYP; Pyruvate Kinase Hyperactivity
Parent terms: is a hematopoietic system disease
Evidence codes: EXP inferred from experiment; IAGP association of genotype and phenotype

Genes annotated directly (1):
- PKLR (pyruvate kinase L/R): EXP from CTD; IAGP from ClinVar; IAGP from OMIM; 2 more
